Organism: Homo sapiens
Source: Harmonizome dataset GDSC Cell Line Gene Expression Profiles
Set type: cell line
Association: gene-cell line associations by differential expression of gene across cell lines
Measurement: gene expression by microarray

High expression (281):
CYP20A1, FGD1, CDH10, IRAK1BP1, DNAI1, ADAP2, CNIH4, SNX6, DPPA4, CDH7, CDH6, NDUFS1, SUPT5H, COLGALT2, SNTA1, KANK3, HUS1, GNB5, GPC4, PRKAR2A, CALCR, SEMA3E, UPP1, USH2A, GRM1,
ADRA2A, RALGAPA1, GPRASP3, SIRT2, ITGAV, TEX11, ZFAND3, ZNF573, LMAN2L, CNTN6, YES1, NR2E1, LPIN2, SRP54, UCN, NFKBIB, GPC3, SMS, BUD31, SLC7A9, BCORL1, FBXO17, MARCHF2, SERTAD3, ASMTL,
CCDC92, XKR8, PAF1, TOMM40, RNMT, LUZP2, SARS2, SLC7A10, ARHGAP24, BMPR2, SPG7, PSMD8, ERBB4, PAK4, SFRP4, PHIP, NUBPL, SOX3, SCNN1B, LIN37, SGCG, SPAG6, GPS2, TM7SF3, SH3BGR,
POFUT1, FZD2, HS1BP3, PLCXD1, PROS1, PLPP1, SCFD1, ZFP30, GBA3, GALNS, NRAS, PCLO, DVL2, FAM50A, CHCHD3, RFPL3S, IFT27, PIGN, COL11A1, MATN3, TMEM144, DNAJB2, ASIC3, FOXG1, BAZ2A,
TMED5, ADAM2, HSD17B3, FOXE3, BRDT, DLX2, DMD, COL5A2, MAP2, RALY, UPK1A, IFT52, NAGA, PELP1, APOE, TMEM35A, SIPA1L1, NPHS1, KLHL7, MAP3K7, SIX3, SFMBT1, ADCY9, PRORP, IRS1,
MAPK12, DDX43, ADGRL3, WWC3, BCCIP, LAMC3, FPGT, GAP43, METRN, NME4, FIP1L1, SLC17A7, NR2F1, ECH1, RASL10A, COQ8B, EGLN2, TSPAN12, CYP26A1, DCUN1D4, EMD, FA2H, CEP135, CMKLR2, CBY1,
FKBP1B, NEK3, SLIT2, NDFIP1, RCAN3, ZNF467, CBS, PKN1, TIMM50, DPF1, EIF2B4, SORBS2, ECEL1, METTL3, MAP4, CCS, SEMA3D, INPP5A, KDM6B, PGAP1, ATP13A2, GTPBP6, ZBTB40, USP6, ADGRE5,
GARS1, CALY, ADGRG6, FAM3A, APOC1, AGAP4, TMEM41B, HCFC1R1, EPB41L5, AAAS, NRG1, ARSA, PRKD1, OGFRL1, CAPNS1, ZBED1, GAPDHS, SLC25A51, TCF7L1, IQCE, KIF3C, NPAS3, H2AC11, PPM1B, BMPR1A,
MYOZ2, SLC4A1, DDAH1, NFU1, MUM1, ARID3B, ATRN, KLF7, DHRS4, MAP3K15, UCKL1, CD7, RND2, EXOC1, CDC34, OSGEP, GIPC1, LHX2, GSS, POFUT2, GULP1, MDK, DLL3, ATP1B2, EPB41L3,
ARMCX5, HECTD3, PMM1, SNAPC1, CYP2E1, EPOR, MECP2, ZFP64, BARX1, DBNDD1, CTNNA2, PSMA6, SP4, SCRN1, KDM5D, HOXC13, AVIL, ANKRD6, METTL8, ADGRL2, GNLY, WWC2, TIMM44, ESYT1, ANKRD27,
CD8A, MMP10, F11, UROS, COTL1, TUBG2, TRAK2, STXBP2, MARS1, GAB2, ZPR1, LTK, FIBP, FAM234B, PEMT, PEX6, MBIP, FRZB, NTAN1, CDH4, SHC2, TJP1, PBX3, SLC2A4RG, RAPGEF2,
POLR2B, COL3A1, CDC14B, SMARCA1, TAS2R7, DHX16

Low expression (176):
GOT2, ZNF207, PRPF18, MYLIP, TOR1A, ZNRD2, TRIM21, GADD45A, FANCF, SLCO3A1, PPP3CB, INCENP, SLC20A1, TLE4, PAAF1, FLT3LG, CYP2A6, GRPEL1, CALM2, NUP54, NDUFAB1, PMM2, PMPCA, RPL7A, ARAP2,
NABP1, MRPL17, SKIC8, COX7C, GYPA, ANKMY1, NR5A2, GNAI1, CCNL1, WDR73, PLK3, CCDC33, PALS2, IRAK1, SATB1, H4C5, PELO, STX18, CD47, ANKRA2, DISC1, ETS2, DGKE, KLHL3, RNASEL,
APEH, POLR2H, CARF, EIF4A2, CSTF2T, AMBP, EPAS1, FRMD4A, DDX5, SLC41A3, IMP3, ENTPD3, PHOX2A, CCNH, ZDHHC6, DDX47, LMO7, SHMT2, ABLIM1, EIF3E, EIF3H, GALNT7, EPHA4, ANKEF1, ZNF235,
AHR, SFPQ, IAPP, ZNF576, EIF5, TRMU, ZNF674, PCNA, FKBP15, BHLHE41, CD4, PPIF, PEX11B, NFATC4, PPIA, IL1B, S100A13, OSBPL3, PRO2964, METAP1, ANP32E, RNF4, HSPA8, LINS1, CCDC82,
ALOXE3, PSG1, PRKCE, S100A4, GAPDH, IGFBP1, IRF7, SCML1, AMIGO2, ZBTB6, CEMIP, KCNQ3, BTF3, GTF3C4, NAB1, TENT5A, COA4, CRADD, MYBPC1, TRIM44, CNGA3, GCNT1, NMD3, DHX15, H2AZ1,
CD34, CCDC121, USP5, MED28, SLC2A1, ADRA1B, RNF139, NOX5, SYNPO2L, SRSF7, RAPGEF5, BTG1, GABRA2, SRSF8, SMARCA4, NOAZFP, TFDP1, PMAIP1, CTCF, MAU2, CDHR2, TIMM10B, ICOSLG, SRCAP, FGFBP1,
DHODH, HMGN5, SLC16A7, RCAN2, DMRT1, ZSCAN16, POU1F1, WTAP, SH3BP1, FAM13A, ZNF7, HSP90AA1, ZBTB44, CLMN, MAP3K5, TNFRSF10C, IDH3A, GRIA4, MGST2, TNFRSF21, TKFC, PDCD2, MMD, PTPRO, CCNE2,
BLZF1

Gene list: NCI-H661
